# primary cell septum disassembly

Organism: Candida dubliniensis CD36
Source: Gene Ontology annotations
Aspect: biological process
Evidence codes: IEA electronic annotation

Dissolution of the primary septum during cell separation.

Genes annotated directly (1):
- ENG1 (endo-1,3(4)-beta-glucanase): acts upstream of or within, IEA

Identifier: GO:0030994
Synonyms: hydrolysis of primary cell septum; primary cell septum hydrolysis
Parent terms: is a cellular component disassembly; part of septum digestion after cytokinesis
